Organism: Homo sapiens
Source: Probes & Drugs

Targets (6):
- CYP2C8 (cytochrome P450 family 2 subfamily C member 8): biochemical pActivity 5.16
- CYP2C9 (cytochrome P450 family 2 subfamily C member 9): biochemical pActivity 4.64
- INSR (insulin receptor): modulator
- MPC2 (mitochondrial pyruvate carrier 2): biochemical pActivity 5.92
- PPARA (peroxisome proliferator activated receptor alpha): biochemical pActivity 4.74
- PPARG (peroxisome proliferator activated receptor gamma): biochemical pActivity 4.74; cellular pActivity 6.02

Compound: Azemiglitazone
